GO term: molecular_function
Species: Canis lupus familiaris
Database: Gene Ontology annotations
Description: A molecular process that can be carried out by the action of a single macromolecular machine, usually via direct physical interactions with other molecular entities. Function in this sense denotes an action, or activity, that a gene product (or a complex) performs.
Identifier: GO:0003674
Synonyms: molecular function
Child terms with annotated genes: cytoskeletal motor activity (98); catalytic activity (5459); signal sequence receptor activity (16); structural molecule activity (898); transporter activity (1190); binding (10470); electron transfer activity (40); antioxidant activity (76); cargo receptor activity (61); protein folding chaperone (78); translation regulator activity (39); molecular transducer activity (1693); molecular adaptor activity (810); molecular function regulator activity (1925); molecular carrier activity (239); transcription regulator activity (1603); general transcription initiation factor activity (46); molecular sequestering activity (62); molecular template activity (2); fusogenic activity (39); ATP-dependent activity (546); RNA folding chaperone (5); protein-containing complex destabilizing activity (11); protein-containing complex stabilizing activity (7); pore-forming activity (2); membrane destabilizing activity (4); molecular tag activity (18); membrane bending activity (2); translation factor activity (104)
Aspect: molecular function
Further genes annotated only to more specific terms: 15708
Evidence codes: IEA electronic annotation

Genes annotated directly (2):
- MIR105A (microRNA mir-105a): enables, IEA
- MIR105B (microRNA mir-105b): enables, IEA

Complexes and other annotated entities (1):
- familiaris (dog) Cfa-Mir-105-P2_pre stem-loop: enables, IEA
